Organism: Homo sapiens
Source: Human Phenotype Ontology gene annotations

Genes with this phenotype in their diseases (6):
- LETM1 (leucine zipper and EF-hand containing transmembrane protein 1): Wolf-Hirschhorn syndrome (OMIM:194190)
- WHCR (Wolf-Hirschhorn syndrome): Wolf-Hirschhorn syndrome (OMIM:194190)
- NSD2 (nuclear receptor binding SET domain protein 2): Wolf-Hirschhorn syndrome (OMIM:194190)
- CPLX1 (complexin 1): Wolf-Hirschhorn syndrome (OMIM:194190)
- FGFRL1 (fibroblast growth factor receptor like 1): Wolf-Hirschhorn syndrome (OMIM:194190)
- CTBP1 (C-terminal binding protein 1): Wolf-Hirschhorn syndrome (OMIM:194190)

Further genes annotated to more specific terms (7):
- CD96 (CD96 molecule)
- FIG4 (FIG4 phosphoinositide 5-phosphatase)
- NFIX (nuclear factor I X)
- ORC1 (origin recognition complex subunit 1)
- ORC6 (origin recognition complex subunit 6)
- SOX9 (SRY-box transcription factor 9)
- VAC14 (VAC14 component of PIKFYVE complex)

Phenotype: Abnormal sternal ossification
Any anomaly in the formation of the bony substance of the sternum.
Identifier: HP:0011863
Synonyms: Abnormal maturation of breastbone; Sternal ossification center abnormalities; Sternal ossification centre abnormalities
Parent terms: is a Abnormal sternum morphology; is a Abnormal enchondral ossification
Child terms with annotated genes: Absent sternal ossification (5); Large sternal ossification centers (1); Fused sternal ossification centers (1)
